# leiomyosarcoma

Organism: Homo sapiens
Source: Harmonizome dataset GeneRIF Biological Term Annotations
Set type: biological term
Association: gene-biological term associations from literature-supported statements describing functions of genes
Measurement: association by literature curation

A sarcoma containing large spindle cells of smooth muscle. Although it rarely occurs in soft tissue, it is common in the viscera. It is the most common soft tissue sarcoma of the gastrointestinal tract and uterus. The median age of patients is 60 years. (From Dorland, 27th ed; Holland et al., Cancer Medicine, 3d ed, p1865). A malignant smooth muscle cancer that can arise almost anywhere in the body, but is most common in the uterus, abdomen, or pelvis.|An uncommon, aggressive malignant smooth muscle neoplasm, usually occurring in post-menopausal women. It is characterized by a proliferation of neoplastic spindle cells. Morphologic variants include epithelioid, granular cell, inflammatory and myxoid leimyosarcomas. (Experimental Factor Ontology, EFO_0000564)

Genes (39):
- AGTR2 (angiotensin II receptor type 2)
- ATRX (ATRX chromatin remodeler)
- AXL (AXL receptor tyrosine kinase)
- BIRC5 (baculoviral IAP repeat containing 5)
- BRCA1 (BRCA1 DNA repair associated)
- CCND1 (cyclin D1)
- CDH1 (cadherin 1)
- CDK4 (cyclin dependent kinase 4)
- CDKN2A (cyclin dependent kinase inhibitor 2A)
- CSF1 (colony stimulating factor 1)
- ENG (endoglin)
- FH (fumarate hydratase)
- FSCN1 (fascin actin-bundling protein 1)
- GAS6 (growth arrest specific 6)
- GLI1 (GLI family zinc finger 1)
- GRN (granulin precursor)
- HMGA2 (high mobility group AT-hook 2)
- ITGA7 (integrin subunit alpha 7)
- LGALS1 (galectin 1)
- LGALS3 (galectin 3)
- MDM2 (MDM2 proto-oncogene)
- MED12 (mediator complex subunit 12)
- MIR221 (microRNA 221)
- MIRLET7A1 (microRNA let-7a-1)
- MKI67 (marker of proliferation Ki-67)
- MMP2 (matrix metallopeptidase 2)
- MYC (MYC proto-oncogene, bHLH transcription factor)
- PCA3 (prostate cancer associated 3)
- PRUNE2 (prune homolog 2 with BCH domain)
- PSMB9 (proteasome 20S subunit beta 9)
- RB1 (RB transcriptional corepressor 1)
- SNAI2 (snail family transcriptional repressor 2)
- SRC (SRC proto-oncogene, non-receptor tyrosine kinase)
- TOP2A (DNA topoisomerase II alpha)
- TP53 (tumor protein p53)
- TSPAN31 (tetraspanin 31)
- TYRO3 (TYRO3 protein tyrosine kinase)
- VCAN (versican)
- VIM (vimentin)
